# glutamate racemase activity

Organism: Mus musculus
Source: Gene Ontology annotations
Aspect: molecular function
Evidence codes: IEA electronic annotation; ISO sequence orthology; ISS sequence or structural similarity

Catalysis of the reaction: L-glutamate = D-glutamate.

Genes annotated directly (1):
- Sdsl (serine dehydratase-like): enables, IEA; ISS; ISO

Identifier: GO:0008881
Parent terms: is a amino-acid racemase activity
